# alcoholic neuropathy

Organism: Mus musculus
Source: Alliance of Genome Resources disease annotations
Evidence codes: IEA electronic annotation

A condition where damage to the peripheral nervous system (including the peripheral elements of the autonomic nervous system) is associated with chronic ingestion of alcoholic beverages. The disorder may be caused by a direct effect of alcohol, an associated nutritional deficiency, or a combination of factors. Clinical manifestations include variable degrees of weakness; ATROPHY; PARESTHESIAS; pain; loss of reflexes; sensory loss; diaphoresis; and postural hypotension. (From Arch Neurol 1995;52(1):45-51; Adams et al., Principles of Neurology, 6th ed, p1146)

Associated genes (5):
- Grm5 (glutamate receptor, metabotropic 5): marker via orthology, IEA based on Grm5 (Rno)
- Igf2 (insulin-like growth factor 2): marker via orthology, IEA based on Igf2 (Rno)
- Igf1 (insulin-like growth factor 1): marker via orthology, IEA based on Igf1 (Rno)
- Nr3c1 (nuclear receptor subfamily 3, group C, member 1): implicated via orthology, IEA based on Nr3c1 (Rno)
- Igf1r (insulin-like growth factor I receptor): marker via orthology, IEA based on Igf1r (Rno)

Identifier: DOID:14183
Synonyms: alcoholic axonal neuropathies; Alcoholic Axonal Neuropathy; Alcoholic Neuropathies; Alcoholic Polyneuritides; Alcoholic Polyneuritis; Alcoholic Polyneuropathies
Parent terms: is a polyneuropathy; is a inflammatory and toxic neuropathy; is a Alcohol-Induced Disorders, Nervous System
